Organism: Homo sapiens
Source: miEAA, NPInter mature

microRNAs (1):
hsa-miR-181b-3p

microRNA set: ZNF526
